# glycine dehydrogenase (decarboxylating) activity

Organism: Rattus norvegicus
Source: Gene Ontology annotations
Aspect: molecular function
Evidence codes: IDA direct assay; IEA electronic annotation; ISO sequence orthology

Catalysis of the reaction: N(6)-[(R)-lipoyl]-L-lysyl-[glycine-cleavage complex H protein] + glycine + H+ = N(6)-[(R)-S(8)-aminomethyldihydrolipoyl]-L-lysyl-[glycine-cleavage complex H protein] + CO2.

Genes annotated directly (1):
- Gldc (glycine decarboxylase): enables, IDA PMID:6778858; IEA; ISO

Identifier: GO:0004375
Parent terms: is a oxidoreductase activity, acting on the CH-NH2 group of donors, disulfide as acceptor
